Organism: Homo sapiens
Source: Harmonizome dataset GTEx Tissue-Specific Aging Signatures
Set type: tissue sample
Association: gene-tissue sample associations by differential expression of gene across tissue samples
Measurement: gene expression by RNA-seq

Increased expression (250):
RHOBTB2, RAP1GDS1, RHEBP1, RASL10B, RENBP, RFESD, QRICH1, RAB9B, RAB9A, RFK, RAI2, RHOQ, RBPJ, RGS7BP, RBM11, RBM15, RBM19, RAB15, REXO4, RAB43, RAB42, RBBP5, RBBP9, RAB4A, QPRT,
RAD23A, RAD23B, RFXAP, RELL1, RBM18, RAB1B, RAB1A, RFTN1, RGL4, RGL1, RDH11, RDH14, RHPN2, RABGAP1L, RAB23, RAB20, RAB2B, RFTN2, RBAKDN, RECQL, RET, REL, RBM7, RAB12, RAB13,
RAB18, RIMBP2, QPCTL, RASSF10, RAP2C, REPS1, RAB3A, RAF1, RALGAPA2, RBMX, RBM3, RHD, RHOBTB3, RFX3-DT, RCAN2, RASSF8-AS1, RAD17, RCVRN, RGMB-AS1, RIC1, RIC3, RHCG, RBL2, RGP1, RGMA,
RGMB, RDH5, RAG1, RALGAPB, QTRT2, RAB30-DT, RALGAPA1P1, RIMOC1, RIGI, RESF1, RETREG1, RFLNA, RACK1, RADX, RARS1, RETREG2, RFLNB, RETREG3, RANGRF, RAB3C, RFWD3, A2M, RANBP2, RANBP6, RARA-AS1,
RB1CC1, RABEPK, RABEP1, RERG, RERE, RAB11FIP4, RAB11FIP5, RAB11FIP2, RANP4, RGS22, RBM41, RAB30, RAB32, RAB34, RAB37, RASD2, RBPMS, RBMS2, RBMS3, RBMS1, RAI14, RBM45, RBM44, RBM43, RAB11FIP3,
RGS16, RIC8B, RAB29, RAB5B, RAB5C, RASGRP3, RASGRP2, RBAK, RGCC, RICTOR, RHBDL3, RAD54B, RBMS1P1, RBM28, RIC8A, RANBP3L, RFC1, RAP1GAP, RBFOX1, RAD54L2, RABGGTA, RABGGTB, RAMP2-AS1, RAD51D, QSOX2,
RHOT1, RAB6C-AS1, RARB, REST, RIMS3, RBM20, RBM25, RAPGEF2, RAPGEF1, RAPGEF6, RAPGEF5, RAB6B, RAB6A, RASA3, RASA1, RAB33B, RAB33A, RALBP1, RAB3GAP2, RAD9A, RBM26-AS1, RIMKLA, RIMKLB, RBM27, RBM26,
RASL11A, RASL11B, RAB28P5, RHBDD1, RHBDD3, RHBDD2, RGS9, RGS3, RGS4, RILPL2, RAB27A, RAD9B, RGS17, REPIN1, RHOJ, RHOU, RDH10-AS1, R3HDM2, R3HDM1, R3HCC1, RANBP10, RAB7A, RARRES1, RARRES2, RAP2C-AS1,
RBM12B, REEP2, RHOC, RHOA, RASGRF2, QRSL1, RASSF8, RASSF9, RAPH1, RAC3, RAD50, RAD52, RASA4CP, RALY-AS1, RBPMS2, RBM33, RAMP1, RBFOX2, REEP3, REEP1, RBPMS-AS1, REV3L, REC8, RECK, RABGAP1,
RAP1A, RAP1B, RFX3, RFX2, RFX7, RFX5, RFX8, RBMXL1, RASGEF1A, RAB39B, RABL3, RBKS, RADIL, RAB11FIP1P1, RHBDF1, R3HCC1L, RAD21, RBM12B-AS1, RAB8B, RBSN, RASL12, RGN, RAB3IL1, RAP1GAP2, RAB40A

Decreased expression (250):
PPP1R15A, PRICKLE4, PRICKLE3, PRICKLE2, PPP1R9B, PRKCQ-AS1, PSD3, PPP1R10, PPP1R1B, PPP1R1C, PTAFR, PROB1, PSMC6, PSMC5, PRPF31, PTOV1-AS2, PTOV1-AS1, PRLHR, PTOV1, PUF60, PLAUR, PSMB8-AS1, PTMS, PTMA, PRTFDC1,
PVT1, PSMD6-AS2, PTMAP2, PTMAP5, PUS7L, PSMC3, PTGES3L, PRSS36, PTCD3, PTK6, PPP1R7, PSTK, PRKXP1, PRDM10, PRDM16, PRELID2, PPRC1, PRR22, PRDM1, PROM2, PRSS35, A1BG, PSCA, PQBP1, PSENEN,
PSMC1P1, PPP1R8, PPP3CB-AS1, PTGER3, PTGER2, PTGER4, PPWD1, PRLR, PPP2R3A, PPP2R3B, PSME2P2, PRSS23, PRKAG1, PRDM16-DT, PRPSAP1, PRRC1, PRR14L, PPP2R2D, PRPF38A, PTRHD1, PTS, PPP2CA, PPP1R16B, PPP1R16A, PSME1,
PSME2, PSME4, PSPH, PSPN, PUM3, PRECSIT, PRSS42P, PPP5D1P, PRKCZ-AS1, PSPC1-AS2, PTGR3, PRAG1, PPP4R3A, PPP4R3B, PSME3IP1, PTPA, PRORP, PRXL2A, PRR7, PRR5, PRRG2, PRRG4, PPP4C, PTPRC, PTPRS,
PTPRT, PUSL1, PPP2R5A, PPP2R5E, PPP2R5D, PYCR1, PYCR2, PTTG1, PRRG3, PRADC1, PTP4A1, PRR19, PRR14, PRR11, PRR12, PRRT4, PLCB3, PLCB2, PPP2R1A, PRKCQ, PRKCZ, PRKCB, PRSS16, PRSS12, PTEN,
PREPL, PRSS3, PTGES2, PTGES3, PTRH1, PRAF2, PROSER3, PRMT2, PREB, PRIM2, PRIM1, PPP1R14A, PPP1R14C, PPP1R14B, PXMP2, PXMP4, PRKCSH, PYCARD, PWWP2A, PWWP2B, PSD, PREX1, PTTG1IP, PRDM4, PTENP1,
PLBD1, PSMD2, PSMD6, PSMD4, PSMD8, PTGES2-DT, PTDSS2, PSMD10, PSMD11, PSMD14, PPP1R13L, PPP1R13B, PROSER2-AS1, PPP3CA, PSMB3, PSMB5, PSMB6, PSMB7, PSMB8, PTPMT1, PSMD13, PSMD12, PRAC1, PROK1, PSMG3,
PSMG2, PSMG4, PTPN23, PTPN22, PRR36, PRR33, PPP1R26-AS1, PTHLH, PWP1, PWP2, PLCD4, PTPN18, PTPRZ1, PRSS22, PRCP, PRCC, PRC1, PSMD9, PRELID1, PUS7, PTPRG-AS1, PPP1R35, PPP1R37, PPP1R3C, PPP1R3D,
PPP1R3E, PPP1R14BP3, PSEN2, PSEN1, PSTPIP1, PRSS21, PRSS27, PSRC1, PPP4R1, PPP4R4, PRKX, PRPF19, PSD4, PRDX2, PRDX4, PRDX5, PXK, PSAT1, PSMA4, PSMA7, PSORS1C1, PRRX2, PRRX1, PSMB10, PRR15L,
PRAM1, PTGDS, PTGDR, PLCG1-AS1, PRPF6, PRPF3, PRSS53, PPP2R1B, PRRT3-AS1, PRR5L, PRKRA, PTPN4, PTPN5, PTPN6, PTPN7, PTPN1, PTPN2, PRIMA1, PXN-AS1, PRICKLE2-AS1, PTBP1, PTBP3, PURB, PUS1, PTPN3

Gene list: GTEx Vagina 20-29 vs 30-39
aging signature described by "GTEx [Tissue] [Background Age] vs [Sample Age]" (Genotype Tissue Expression)
